Organism: Homo sapiens
Source: DSigDB
Evidence: PubChem bioassay activity

Targets (33):
- ABCB1 (ATP binding cassette subfamily B member 1)
- ALPI (alkaline phosphatase, intestinal)
- APAF1 (apoptotic peptidase activating factor 1)
- APLNR (apelin receptor)
- BCL2L1 (BCL2 like 1)
- CACNA1H (calcium voltage-gated channel subunit alpha1 H)
- CBX1 (chromobox 1): Potency 4.4668 uM
- CFTR (CF transmembrane conductance regulator)
- CXCR6 (C-X-C motif chemokine receptor 6)
- CYP2D6 (cytochrome P450 family 2 subfamily D member 6 (gene/pseudogene)): Potency 2.5119 uM
- EHMT2 (euchromatic histone lysine methyltransferase 2): Potency 2.5119 uM
- EYA2 (EYA transcriptional coactivator and phosphatase 2): Potency 1.9015 uM
- GNAI1 (G protein subunit alpha i1)
- HSP90AA1 (heat shock protein 90 alpha family class A member 1)
- ITGA4 (integrin subunit alpha 4)
- KCNK9 (potassium two pore domain channel subfamily K member 9)
- KCNQ1 (potassium voltage-gated channel subfamily Q member 1)
- LYPLA1 (lysophospholipase 1)
- LYPLA2 (lysophospholipase 2)
- MAP3K3 (mitogen-activated protein kinase kinase kinase 3)
- MAPT (microtubule associated protein tau)
- MCL1 (MCL1 apoptosis regulator, BCL2 family member)
- MDM2 (MDM2 proto-oncogene)
- MDM4 (MDM4 regulator of p53)
- MITF (melanocyte inducing transcription factor)
- NLRP3 (NLR family pyrin domain containing 3)
- PADI4 (peptidyl arginine deiminase 4)
- PPME1 (protein phosphatase methylesterase 1)
- PREPL (prolyl endopeptidase like)
- RGS12 (regulator of G protein signaling 12)
- TDP1 (tyrosyl-DNA phosphodiesterase 1): Potency 12.9953 uM; Potency 16.3601 uM
- TNFRSF10B (TNF receptor superfamily member 10b)
- YWHAG (tyrosine 3-monooxygenase/tryptophan 5-monooxygenase activation protein gamma)

Compound: clofazimine
